Relations of Homo sapiens GLIDR in curated interaction databases, through Pathway Commons

GLIDR interacts with APEX1 (BioGRID) [PMID 28986522]; CCNDBP1 (BioGRID) [PMID 25416956]; KRT40 (BioGRID) [PMID 25416956]; KRTAP10-3 (BioGRID) [PMID 25416956]; KRTAP10-5 (BioGRID) [PMID 25416956]; KRTAP10-7 (BioGRID) [PMID 25416956]; KRTAP10-8 (BioGRID) [PMID 25416956]; KRTAP10-9 (BioGRID) [PMID 25416956]; LZTS2 (BioGRID) [PMID 21516116]; MDFI (BioGRID) [PMID 16189514, 21516116, 25416956]; TRIM23 (BioGRID) [PMID 21516116].